peb-1 (FLYWCH-type zinc finger-containing protein peb-1)
Caenorhabditis elegans, TransmiR v3, ChIP-seq

Level 1: binding at a predicted promoter (1):
cel-mir-249
